Curated Gene Ontology annotations of one organism
Evidence codes: EXP inferred from experiment

lacto-N-biosidase activity (molecular function, GO:0047403)
- HED60_03330 (Lacto-N-biosidase/N-acetyllactosaminidase): enables, EXP PMID:39239753

Organism: Planctomycetales bacterium ZRK34
